Organism: Homo sapiens
Source: miEAA, miRPathDB GO Biological process mature

microRNAs (2):
hsa-miR-148b-3p, hsa-miR-9-5p

microRNA set: quaternary ammonium group transport
